# carnitine transmembrane transport

Organism: Canis lupus familiaris
Source: Gene Ontology annotations
Aspect: biological process
Evidence codes: IEA electronic annotation

The directed movement of carnitine across a membrane.

Genes annotated directly (2):
- SLC16A9 (solute carrier family 16 member 9): involved in, IEA
- SLC25A20 (solute carrier family 25 member 20): involved in, IEA

Further genes annotated to more specific terms (2):
SLC6A14, SLC22A1

Identifier: GO:1902603
Parent terms: is a carnitine transport; is a transmembrane transport
Child terms with annotated genes: (R)-carnitine transmembrane transport (2)
